Organism: Mus musculus
Source: Alliance of Genome Resources disease annotations
Evidence codes: IEA electronic annotation

Associated genes (1):
- Tbl1xr1 (Tbl1x/y related 1): implicated via orthology, IEA based on TBL1XR1 (Hsa)

Disease: autosomal dominant intellectual developmental disorder 41
An autosomal dominant intellectual developmental disorder that has material basis in an autosomal dominant mutation of the TBL1XR1 gene on chromosome 3q26.32.
Identifier: DOID:0070071
Synonyms: autosomal dominant mental retardation 41; autosomal dominant non-syndromic intellectual disability 41; INTELLECTUAL DISABILITY, AUTOSOMAL DOMINANT 41; MRD41
Parent terms: is a autosomal dominant intellectual developmental disorder
